Set: GOBP_POSITIVE_REGULATION_OF_RECEPTOR_RECYCLING
Species: Homo sapiens
Database: MSigDB 2026.2.Hs, GO biological process
Description: positive regulation of receptor recycling
Exact source: GO:0001921

Members (14):
ANXA2, ARAP1, ECE1, EPS15, INPP5F, NSF, NSG1, POPDC1, PSEN1, RAB29, RAMP3, SCRIB, SNCA, VAMP3
